# developmental and epileptic encephalopathy 110

Organism: Xenopus tropicalis
Source: Alliance of Genome Resources disease annotations
Evidence codes: IEA electronic annotation

A developmental and epileptic encephalopathy characterized by profound global developmental delay and hypotonia apparent in infancy followed by onset of seizures in the first months or years of life that has material basis in homozygous or compound heterozygous mutation in the CACNA2D1 gene on chromosome 7q21.

Associated genes (1):
- cacna2d1 (calcium channel, voltage-dependent, alpha 2/delta subunit 1): implicated via orthology, IEA based on CACNA2D1 (Hsa)

Identifier: DOID:0070395
Synonyms: CACNA2D1-RELATED CONDITION; DEE110; early infantile epileptic encephalopathy 110
Parent terms: is a autosomal recessive disease; is a developmental and epileptic encephalopathy
